lateral cell cortex
Gallus gallus, Gene Ontology annotations

The region directly beneath the plasma membrane of the lateral portion of the cell.

Identifier: GO:0097575
Parent terms: is a cell cortex region; part of lateral part of cell
Aspect: cellular component
Evidence codes: IEA electronic annotation

Genes annotated directly (1):
- NUMA1 (nuclear mitotic apparatus protein 1): located in, IEA
